Organism: Homo sapiens
Source: miEAA, GO Annotations indirect mature

microRNAs (568):
hsa-miR-3178, hsa-miR-18a-5p, hsa-miR-15a-5p, hsa-miR-6768-3p, hsa-miR-6769b-3p, hsa-miR-7110-3p, hsa-miR-20a-3p, hsa-miR-184, hsa-miR-3934-3p, hsa-miR-6131, hsa-miR-655-3p, hsa-miR-100-5p, hsa-miR-3188, hsa-miR-650, hsa-miR-3663-5p, hsa-miR-671-5p, hsa-miR-5692b, hsa-miR-5698, hsa-miR-6079, hsa-miR-6779-3p, hsa-miR-4457, hsa-miR-7111-5p, hsa-miR-6870-5p, hsa-miR-6124, hsa-miR-4536-5p,
hsa-miR-4781-3p, hsa-miR-122-5p, hsa-miR-615-3p, hsa-miR-4482-3p, hsa-miR-4433b-3p, hsa-miR-5000-3p, hsa-miR-4493, hsa-miR-455-5p, hsa-miR-921, hsa-miR-181b-5p, hsa-miR-3150b-3p, hsa-miR-5194, hsa-miR-4670-3p, hsa-miR-4526, hsa-miR-4513, hsa-miR-4508, hsa-miR-6133, hsa-miR-877-3p, hsa-miR-6730-3p, hsa-miR-4717-3p, hsa-miR-6766-5p, hsa-miR-204-5p, hsa-miR-182-5p, hsa-miR-423-5p, hsa-miR-4472,
hsa-miR-196a-3p, hsa-miR-3691-5p, hsa-miR-296-3p, hsa-miR-5001-5p, hsa-miR-374a-5p, hsa-miR-3612, hsa-miR-6865-3p, hsa-miR-5190, hsa-miR-130b-5p, hsa-miR-450a-2-3p, hsa-miR-99b-5p, hsa-miR-8065, hsa-miR-6804-3p, hsa-miR-6872-3p, hsa-miR-28-3p, hsa-miR-1284, hsa-miR-6818-5p, hsa-miR-3127-5p, hsa-miR-381-3p, hsa-miR-93-5p, hsa-miR-3165, hsa-miR-4492, hsa-miR-6848-5p, hsa-miR-9500, hsa-miR-885-5p,
hsa-miR-6764-5p, hsa-miR-1178-5p, hsa-miR-449a, hsa-miR-4723-3p, hsa-miR-5690, hsa-miR-6824-5p, hsa-miR-23c, hsa-miR-4537, hsa-miR-4691-3p, hsa-miR-124-3p, hsa-miR-484, hsa-miR-4667-3p, hsa-miR-1249-5p, hsa-miR-616-5p, hsa-miR-519d-3p, hsa-miR-300, hsa-miR-6801-5p, hsa-miR-411-5p, hsa-miR-4707-5p, hsa-miR-548t-3p, hsa-miR-1207-5p, hsa-miR-194-5p, hsa-miR-6130, hsa-miR-1257, hsa-miR-130a-5p,
hsa-miR-1234-3p, hsa-miR-125a-5p, hsa-miR-660-3p, hsa-miR-202-3p, hsa-miR-106a-5p, hsa-miR-6838-5p, hsa-let-7c-5p, hsa-miR-374b-5p, hsa-miR-1827, hsa-miR-6733-3p, hsa-miR-940, hsa-miR-133a-3p, hsa-miR-766-3p, hsa-miR-5587-5p, hsa-miR-1236-3p, hsa-miR-625-5p, hsa-miR-7150, hsa-miR-2115-3p, hsa-miR-3665, hsa-miR-6848-3p, hsa-miR-5010-5p, hsa-miR-371a-5p, hsa-miR-6084, hsa-miR-101-3p, hsa-miR-770-5p,
hsa-miR-4753-5p, hsa-miR-4458, hsa-miR-500a-3p, hsa-miR-197-3p, hsa-miR-4739, hsa-miR-130b-3p, hsa-miR-6789-3p, hsa-miR-34a-5p, hsa-miR-3183, hsa-miR-200c-3p, hsa-miR-1276, hsa-miR-331-3p, hsa-miR-4524b-3p, hsa-miR-4725-5p, hsa-miR-519e-5p, hsa-miR-6734-5p, hsa-miR-3925-3p, hsa-miR-5700, hsa-miR-193b-3p, hsa-miR-6785-3p, hsa-miR-6513-3p, hsa-miR-199a-5p, hsa-miR-30a-3p, hsa-miR-4768-3p, hsa-miR-1913,
hsa-miR-186-5p, hsa-miR-373-5p, hsa-miR-6127, hsa-miR-548o-3p, hsa-miR-23a-3p, hsa-miR-3126-5p, hsa-miR-6875-5p, hsa-miR-6499-3p, hsa-miR-496, hsa-miR-29a-5p, hsa-miR-4723-5p, hsa-let-7a-5p, hsa-miR-761, hsa-miR-4685-3p, hsa-miR-6840-5p, hsa-miR-3150a-3p, hsa-miR-148a-3p, hsa-miR-6772-3p, hsa-miR-548aa, hsa-miR-4645-5p, hsa-miR-6771-5p, hsa-miR-582-5p, hsa-miR-6073, hsa-miR-576-5p, hsa-miR-25-3p,
hsa-miR-4763-3p, hsa-miR-5088-3p, hsa-miR-6845-3p, hsa-miR-4287, hsa-miR-542-3p, hsa-miR-647, hsa-miR-6511b-3p, hsa-miR-651-3p, hsa-miR-4529-5p, hsa-miR-16-1-3p, hsa-miR-1178-3p, hsa-miR-6501-3p, hsa-miR-3185, hsa-miR-4268, hsa-miR-6834-5p, hsa-miR-6090, hsa-miR-4511, hsa-miR-7114-3p, hsa-miR-501-5p, hsa-miR-6745, hsa-miR-6774-3p, hsa-miR-183-3p, hsa-miR-4330, hsa-miR-6808-5p, hsa-miR-193a-5p,
hsa-miR-15a-3p, hsa-miR-1275, hsa-miR-3155a, hsa-miR-142-3p, hsa-miR-6857-5p, hsa-miR-409-3p, hsa-miR-196a-5p, hsa-miR-6842-3p, hsa-miR-205-5p, hsa-miR-4505, hsa-miR-3689d, hsa-miR-6748-3p, hsa-miR-624-3p, hsa-miR-664b-5p, hsa-miR-6793-3p, hsa-miR-210-3p, hsa-miR-6787-5p, hsa-miR-6884-5p, hsa-miR-6499-5p, hsa-miR-3616-5p, hsa-miR-525-3p, hsa-let-7g-5p, hsa-miR-6800-5p, hsa-miR-4433b-5p, hsa-miR-6078,
hsa-miR-378g, hsa-miR-4673, hsa-miR-4697-5p, hsa-miR-5196-3p, hsa-miR-3619-5p, hsa-miR-361-5p, hsa-miR-6743-3p, hsa-miR-4795-5p, hsa-miR-1908-5p, hsa-miR-20b-5p, hsa-miR-6887-3p, hsa-miR-6858-5p, hsa-miR-6802-5p, hsa-miR-6826-3p, hsa-miR-4766-5p, hsa-miR-6832-5p, hsa-miR-4315, hsa-miR-222-3p, hsa-miR-5193, hsa-miR-138-2-3p, hsa-miR-4665-3p, hsa-miR-4716-3p, hsa-miR-6799-3p, hsa-miR-939-5p, hsa-miR-4716-5p,
hsa-miR-6825-5p, hsa-miR-589-3p, hsa-miR-218-5p, hsa-miR-3136-5p, hsa-miR-30c-5p, hsa-miR-4525, hsa-miR-3664-3p, hsa-miR-663a, hsa-miR-3941, hsa-miR-2110, hsa-miR-378a-5p, hsa-miR-4295, hsa-let-7d-5p, hsa-miR-4722-5p, hsa-miR-574-5p, hsa-miR-17-5p, hsa-miR-34c-5p, hsa-miR-4500, hsa-miR-7106-5p, hsa-miR-196b-5p, hsa-miR-4518, hsa-miR-425-3p, hsa-miR-4634, hsa-miR-520c-3p, hsa-miR-335-5p,
hsa-miR-6867-5p, hsa-miR-6134, hsa-miR-149-5p, hsa-miR-3616-3p, hsa-miR-92b-3p, hsa-miR-939-3p, hsa-miR-498-5p, hsa-miR-4652-5p, hsa-miR-448, hsa-let-7c-3p, hsa-miR-454-3p, hsa-miR-765, hsa-miR-6763-3p, hsa-miR-16-5p, hsa-miR-570-3p, hsa-miR-6846-5p, hsa-miR-4524a-3p, hsa-miR-4733-3p, hsa-miR-4443, hsa-miR-6755-3p, hsa-miR-4439, hsa-miR-4489, hsa-miR-6085, hsa-miR-1303, hsa-miR-6832-3p,
hsa-miR-18a-3p, hsa-miR-6857-3p, hsa-miR-144-3p, hsa-miR-3151-5p, hsa-miR-5007-5p, hsa-miR-637, hsa-miR-6794-5p, hsa-miR-6809-3p, hsa-miR-1228-3p, hsa-miR-185-3p, hsa-miR-8485, hsa-miR-4292, hsa-miR-329-3p, hsa-miR-486-5p, hsa-miR-1323, hsa-miR-92a-3p, hsa-miR-192-5p, hsa-miR-3934-5p, hsa-miR-583, hsa-miR-128-3p, hsa-miR-4311, hsa-miR-4447, hsa-miR-6165, hsa-miR-6129, hsa-miR-3686,
hsa-miR-6726-5p, hsa-miR-30e-3p, hsa-miR-4633-3p, hsa-miR-4685-5p, hsa-miR-4680-5p, hsa-miR-27a-5p, hsa-miR-760, hsa-miR-1180-3p, hsa-miR-3133, hsa-miR-2117, hsa-miR-372-5p, hsa-miR-98-5p, hsa-miR-4436a, hsa-miR-6843-3p, hsa-miR-30b-3p, hsa-miR-892c-5p, hsa-miR-130a-3p, hsa-miR-1915-3p, hsa-miR-744-5p, hsa-miR-215-5p, hsa-miR-1237-5p, hsa-miR-142-5p, hsa-miR-6784-5p, hsa-miR-873-5p, hsa-miR-449b-5p,
hsa-miR-4793-3p, hsa-miR-6873-3p, hsa-miR-3148, hsa-miR-371b-5p, hsa-miR-7847-3p, hsa-miR-4768-5p, hsa-miR-6783-5p, hsa-miR-3611, hsa-miR-497-5p, hsa-miR-762, hsa-miR-6856-3p, hsa-miR-1180-5p, hsa-miR-30d-3p, hsa-miR-4736, hsa-miR-520b-3p, hsa-miR-6886-3p, hsa-miR-4294, hsa-miR-6791-5p, hsa-miR-5089-3p, hsa-miR-4720-3p, hsa-miR-328-3p, hsa-miR-5692c, hsa-miR-4276, hsa-miR-4488, hsa-miR-4731-5p,
hsa-miR-15b-5p, hsa-miR-4260, hsa-miR-4779, hsa-miR-5683, hsa-miR-3192-5p, hsa-miR-3622b-5p, hsa-miR-4671-3p, hsa-miR-362-3p, hsa-miR-6893-5p, hsa-miR-6798-5p, hsa-miR-6795-3p, hsa-miR-494-3p, hsa-miR-4448, hsa-miR-146a-5p, hsa-miR-195-5p, hsa-miR-214-5p, hsa-miR-1266-5p, hsa-miR-155-5p, hsa-miR-6756-5p, hsa-miR-4498, hsa-miR-6880-5p, hsa-miR-6830-5p, hsa-miR-365a-3p, hsa-miR-3130-3p, hsa-miR-6892-3p,
hsa-miR-6081, hsa-miR-499a-5p, hsa-miR-938, hsa-miR-3144-5p, hsa-miR-485-5p, hsa-miR-6758-3p, hsa-miR-1910-3p, hsa-miR-193b-5p, hsa-miR-3677-5p, hsa-miR-31-5p, hsa-miR-5787, hsa-miR-6837-5p, hsa-miR-4646-3p, hsa-miR-6748-5p, hsa-miR-365b-3p, hsa-miR-106b-5p, hsa-miR-6742-5p, hsa-miR-1250-3p, hsa-miR-4797-5p, hsa-miR-320a-3p, hsa-miR-3191-3p, hsa-miR-1226-3p, hsa-miR-574-3p, hsa-miR-4665-5p, hsa-miR-4804-3p,
hsa-miR-424-5p, hsa-miR-5091, hsa-miR-338-3p, hsa-miR-374a-3p, hsa-miR-2115-5p, hsa-miR-1226-5p, hsa-miR-524-3p, hsa-miR-6796-5p, hsa-miR-6731-5p, hsa-miR-5587-3p, hsa-miR-6515-3p, hsa-miR-483-5p, hsa-miR-493-3p, hsa-let-7b-5p, hsa-miR-3960, hsa-miR-99a-5p, hsa-miR-1343-5p, hsa-miR-6749-3p, hsa-miR-6786-3p, hsa-miR-4539, hsa-miR-4435, hsa-miR-515-5p, hsa-miR-4721, hsa-miR-3173-5p, hsa-miR-4802-3p,
hsa-let-7f-5p, hsa-miR-1251-3p, hsa-miR-345-3p, hsa-miR-3174, hsa-miR-1825, hsa-miR-6770-5p, hsa-miR-586, hsa-let-7i-5p, hsa-miR-7706, hsa-miR-4689, hsa-miR-374c-5p, hsa-miR-920, hsa-miR-136-5p, hsa-miR-221-3p, hsa-miR-23b-3p, hsa-miR-615-5p, hsa-miR-147a, hsa-miR-7107-5p, hsa-miR-573, hsa-miR-92a-2-5p, hsa-miR-125b-2-3p, hsa-miR-4510, hsa-miR-199b-5p, hsa-miR-6752-3p, hsa-miR-4784,
hsa-miR-6817-3p, hsa-miR-211-5p, hsa-miR-224-5p, hsa-miR-3155b, hsa-miR-20a-5p, hsa-miR-10b-5p, hsa-miR-6828-5p, hsa-miR-200b-3p, hsa-miR-363-5p, hsa-miR-1244, hsa-miR-3912-5p, hsa-miR-27b-3p, hsa-miR-8072, hsa-miR-382-5p, hsa-miR-214-3p, hsa-miR-6719-3p, hsa-miR-548p, hsa-miR-6511a-3p, hsa-miR-4789-5p, hsa-miR-513b-5p, hsa-miR-6797-5p, hsa-miR-520a-5p, hsa-miR-3666, hsa-miR-6504-3p, hsa-miR-183-5p,
hsa-miR-525-5p, hsa-miR-493-5p, hsa-miR-4436b-5p, hsa-miR-26b-5p, hsa-miR-301a-3p, hsa-miR-6511a-5p, hsa-miR-3194-3p, hsa-miR-301b-3p, hsa-miR-483-3p, hsa-miR-324-3p, hsa-miR-3157-5p, hsa-miR-6741-3p, hsa-miR-7160-5p, hsa-miR-1294, hsa-miR-373-3p, hsa-miR-6763-5p, hsa-miR-5010-3p, hsa-miR-6827-5p, hsa-miR-320c, hsa-miR-4756-5p, hsa-miR-4530, hsa-miR-101-5p, hsa-miR-6846-3p, hsa-miR-6833-3p, hsa-miR-5581-3p,
hsa-miR-4534, hsa-miR-3175, hsa-miR-2467-5p, hsa-miR-148a-5p, hsa-miR-7852-3p, hsa-miR-6895-3p, hsa-miR-548ap-3p, hsa-miR-6500-5p, hsa-miR-4753-3p, hsa-miR-369-3p, hsa-miR-503-5p, hsa-miR-6800-3p, hsa-miR-4424, hsa-miR-4428, hsa-miR-4300, hsa-let-7e-5p, hsa-miR-6810-5p, hsa-miR-6822-3p, hsa-miR-375-3p, hsa-miR-21-5p, hsa-miR-1185-5p, hsa-miR-561-5p, hsa-miR-6738-5p, hsa-miR-4290, hsa-miR-652-3p,
hsa-miR-6851-5p, hsa-miR-3670, hsa-miR-7113-5p, hsa-miR-8085, hsa-miR-5572, hsa-miR-2113, hsa-miR-198, hsa-miR-6855-3p, hsa-miR-203a-3p, hsa-miR-4432, hsa-miR-5591-5p, hsa-miR-1914-3p, hsa-miR-199a-3p, hsa-miR-27a-3p, hsa-miR-3660, hsa-miR-603, hsa-miR-6746-5p, hsa-miR-1321

microRNA set: regulation of cell size (GO:0008361)
